# cortical granule exocytosis

Organism: Danio rerio
Source: Gene Ontology annotations
Aspect: biological process
Evidence codes: IMP mutant phenotype

The process of secretion by a cell that results in the release of intracellular molecules contained within a cortical granule by fusion of the vesicle with the plasma membrane of a cell. A cortical granule is a specialized secretory vesicle that is released during egg activation that changes the surface of the egg to prevent polyspermy.

Genes annotated directly (1):
- dchs1b (dachsous cadherin-related 1b): acts upstream of or within, IMP PMID:26160902

Identifier: GO:0060471
Parent terms: is a calcium-ion regulated exocytosis; part of prevention of polyspermy
